negative regulation of IP-10 production
Rattus norvegicus, Gene Ontology annotations

Any process that stops, prevents, or reduces the frequency, rate, or extent of production of IP-10.

Identifier: GO:0071659
Synonyms: negative regulation of chemokine (C-C motif) ligand 10 production; negative regulation of CXCL10 production
Parent terms: is a negative regulation of chemokine production; is a regulation of IP-10 production
Regulates: negatively regulates IP-10 production
Aspect: biological process
Evidence codes: ISO sequence orthology

Genes annotated directly: involved in, ISO (4):
- Lilrb4 (leukocyte immunoglobulin like receptor B4)
- Mir34a (microRNA 34a)
- Oas1a (2'-5' oligoadenylate synthetase 1A)
- Oas3 (2'-5'-oligoadenylate synthetase 3)
